# tubular aggregate myopathy 1

Organism: Caenorhabditis elegans
Source: Alliance of Genome Resources disease annotations
Evidence codes: IEA electronic annotation

A myopathy that is characterized by the presence of tubular aggregates in myofibrils and has material basis in heterozygous mutation in the STIM1 gene on chromosome 11p15.

Associated genes (1):
- stim-1 (Stromal interaction molecule 1): implicated via orthology, IEA based on STIM1 (Hsa), Stim1 (Mmu)

Identifier: DOID:0080089
Synonyms: autosomal dominant myotubular myopathy; TAM1
Parent terms: is a autosomal dominant disease; is a Tubular Aggregate Myopathies
